# primary ciliary dyskinesia 25

Organism: Homo sapiens
Source: Alliance of Genome Resources disease annotations
Evidence codes: IAGP association of genotype and phenotype; IEA electronic annotation

A primary ciliary dyskinesia that is characterized by autosomal recessive inheritance with inner and outer dynein arm defect, recurrent upper and lower airway disease, bronchiectasis, decreased fertility and variable occurence of laterality defects and has material basis in homozygous or compound heterozygous mutation in the DYX1C1 gene on chromosome 15q21.

Associated genes (1):
- DNAAF4 (dynein axonemal assembly factor 4): implicated, IAGP | implicated via orthology, IEA based on Dnaaf4 (Mmu)

Identifier: DOID:0110615
Synonyms: CILD25; primary ciliary dyskinesia 25, with or without situs inversus
Parent terms: is a primary ciliary dyskinesia
